# cranial nerve formation

Organism: Danio rerio
Source: Gene Ontology annotations
Aspect: biological process
Evidence codes: IMP mutant phenotype

The process that gives rise to the cranial nerves. This process pertains to the initial formation of a structure from unspecified parts. The cranial nerves are composed of twelve pairs of nerves that emanate from the nervous tissue of the hindbrain. These nerves are sensory, motor, or mixed in nature, and provide the motor and general sensory innervation of the head, neck and viscera. They mediate vision, hearing, olfaction and taste and carry the parasympathetic innervation of the autonomic ganglia that control visceral functions.

Genes annotated directly (1):
- hgfa (hepatocyte growth factor a): acts upstream of or within, IMP PMID:32302545

Further genes annotated to more specific terms (6):
klf6a fgfr1a homer2 st8sia6 mdga2a dlx5a

Identifier: GO:0021603
Parent terms: is a anatomical structure formation involved in morphogenesis; part of cranial nerve morphogenesis
Child terms with annotated genes: facial nerve formation (1); olfactory nerve formation (4); optic nerve formation (1)
